CAMKMT
Homo sapiens, miEAA, NPInter mature

microRNAs (2):
- hsa-miR-1197
- hsa-miR-4735-5p
